Organism: Homo sapiens
Source: miEAA, NPInter mature

microRNAs (53):
hsa-miR-1-3p, hsa-miR-101-3p, hsa-miR-1257, hsa-miR-135a-5p, hsa-miR-135b-3p, hsa-miR-140-3p, hsa-miR-142-3p, hsa-miR-146a-3p, hsa-miR-148a-3p, hsa-miR-1914-3p, hsa-miR-19b-1-5p, hsa-miR-200b-3p, hsa-miR-200c-3p, hsa-miR-2053, hsa-miR-206, hsa-miR-222-3p, hsa-miR-223-3p, hsa-miR-224-5p, hsa-miR-2276-3p, hsa-miR-300, hsa-miR-3119, hsa-miR-3171, hsa-miR-3179, hsa-miR-3198, hsa-miR-32-3p,
hsa-miR-33a-3p, hsa-miR-340-5p, hsa-miR-365a-3p, hsa-miR-369-3p, hsa-miR-371a-3p, hsa-miR-374a-3p, hsa-miR-374c-5p, hsa-miR-381-3p, hsa-miR-382-5p, hsa-miR-409-3p, hsa-miR-421, hsa-miR-4254, hsa-miR-429, hsa-miR-4309, hsa-miR-452-3p, hsa-miR-454-3p, hsa-miR-491-3p, hsa-miR-509-3-5p, hsa-miR-509-3p, hsa-miR-544a, hsa-miR-5590-3p, hsa-miR-573, hsa-miR-575, hsa-miR-613, hsa-miR-655-3p,
hsa-miR-656-3p, hsa-miR-759, hsa-miR-770-5p

microRNA set: ABCD3
